# phosphatidylinositol 3-kinase complex, class ib

Organism: Homo sapiens
Source: Harmonizome dataset COMPARTMENTS Curated Protein Localization Evidence Scores
Set type: cellular component
Association: protein-cellular component associations by integrating evidence from manual literature curation
Measurement: association by literature curation

A class I phosphatidylinositol 3-kinase complex that possesses 1-phosphatidylinositol-4-phosphate 3-kinase activity; comprises a catalytic class IB phosphoinositide 3-kinase (PI3K) subunit and an associated regulatory subunit that is larger than, and unrelated to, the p85 proteins present in class IA complexes. Class IB PI3Ks are stimulated by G-proteins and do not interact with the SH2-domain containing adaptors that bind to Class IA PI3Ks. (Gene Ontology, GO_0005944)

Genes (3):
PIK3CG PIK3R6 PIK3R5
